Structure: macula lagena
Species: Danio rerio
Database: Alliance of Genome Resources curated wild-type expression
Description: Portion of tissue that is a patch of thickened, pseudostratified epithelium in the inner ear, consisting of regular arrays of sensory hair cells interspersed with supporting cells.  The macula lagena develops from the posterior macula. In juveniles the macula lagena lies in a vertical plane covering most of the medial wall of the lagena.
Identifier: ZFA:0000116
Synonyms: maculae lagena
Parent terms: is a macula; part of lagena
Aspect: zebrafish anatomy

Genes expressed here (3):
- atp2b1a (ATPase plasma membrane Ca2+ transporting 1a): (Adult, RNA in situ) PMID:19218514
- ntrk2b (neurotrophic tyrosine kinase, receptor, type 2b): (Adult, immunohistochemistry) PMID:32806650
- trpv4 (transient receptor potential cation channel, subfamily V, member 4): (Adult, immunohistochemistry) PMID:21678526
